vesicle targeting, trans-Golgi to endosome (GO:0048203)
Homo sapiens, miEAA, GO Annotations indirect mature

microRNAs (8):
hsa-miR-93-5p hsa-miR-302a-5p hsa-miR-5011-5p hsa-miR-21-5p hsa-miR-1277-5p hsa-miR-4778-3p hsa-miR-141-5p hsa-miR-190a-3p
